IMAZODAN
Homo sapiens, Probes & Drugs

Targets (16):
- CYP2C9 (cytochrome P450 family 2 subfamily C member 9): biochemical pActivity 4.5
- PDE4D (phosphodiesterase 4D): biochemical pActivity 6.34
- TSHR (thyroid stimulating hormone receptor): biochemical pActivity 4.4
- PDE4B (phosphodiesterase 4B): biochemical pActivity 6.34
- LMNA (lamin A/C): biochemical pActivity 5.5
- PDE3B (phosphodiesterase 3B): biochemical pActivity 5.21
- PDE5A (phosphodiesterase 5A): inhibitor
- PDE2A (phosphodiesterase 2A): inhibitor
- CYP1A2 (cytochrome P450 family 1 subfamily A member 2): biochemical pActivity 6.8
- CYP2D6 (cytochrome P450 family 2 subfamily D member 6 (gene/pseudogene)): biochemical pActivity 5.6
- PDE4C (phosphodiesterase 4C): biochemical pActivity 6.34
- CYP2C19 (cytochrome P450 family 2 subfamily C member 19): biochemical pActivity 4.9
- PDE4A (phosphodiesterase 4A): biochemical pActivity 6.34
- PDE3A (phosphodiesterase 3A): biochemical pActivity 5.21
- CYP3A4 (cytochrome P450 family 3 subfamily A member 4): biochemical pActivity 5.8
- MAPK1 (mitogen-activated protein kinase 1): biochemical pActivity 4.6
